prothoracic neuromere
Drosophila melanogaster, FlyBase phenotype annotations (phenotypic class, or the anatomical structure affected)

Any neuromere (FBbt:00005140) that is part of some prothoracic segment (FBbt:00000017).

Identifier: FBbt:00004054
Parent terms: is a thoracic neuromere; part of prothoracic segment

Genes whose perturbation gives this phenotype (1):
- disco (disconnected): disco<1> PMID:9733070
